GO term: protein localization to chromatin
Species: Homo sapiens
Database: Gene Ontology annotations
Description: Any process in which a protein is transported to, or maintained at, a part of a chromosome that is organized into chromatin.
Identifier: GO:0071168
Synonyms: protein localisation to chromatin
Parent terms: is a protein localization to chromosome
Child terms with annotated genes: protein localization to CENP-A containing chromatin (4); protein localization to heterochromatin (3)
Aspect: biological process
Evidence codes: IDA direct assay; IEA electronic annotation; IMP mutant phenotype; ISS sequence or structural similarity

Genes annotated directly (27):
- BRD3 (bromodomain containing 3): involved in, IDA PMID:29567837
- MCM8 (minichromosome maintenance 8 homologous recombination repair factor): involved in, IMP (happens during double-strand break repair via homologous recombination; has input RAD51) PMID:23401855
- INTS8 (integrator complex subunit 8): involved in, IDA (has input PPP2CA) PMID:34004147; IDA (has input PPP2CA) PMID:37080207
- FAM47E (family with sequence similarity 47 member E): involved in, IMP (has input PRMT5) PMID:33376131
- BRD2 (bromodomain containing 2): involved in, IDA PMID:28262505
- LEMD2 (LEM domain nuclear envelope protein 2): involved in, IMP (has input CHMP7; happens during anaphase; has input IST1; happens during mitotic anaphase B; has input CHMP2A) PMID:28242692
- SPIN1 (spindlin 1): involved in, ISS; IEA
- MSL2 (MSL complex subunit 2): involved in, ISS
- APLF (aprataxin and PNKP like factor): involved in, IDA PMID:21211722
- PARP1 (poly(ADP-ribose) polymerase 1): involved in, IDA PMID:34874266
- WAPL (WAPL cohesin release factor): involved in, IMP PMID:21111234
- PRDM16 (PR/SET domain 16): involved in, ISS
- MRNIP (MRN complex interacting protein): involved in, IDA PMID:27568553
- ERCC6 (ERCC excision repair 6, chromatin remodeling factor): involved in, IDA (part of transcription-coupled nucleotide-excision repair) PMID:32355176
- ZMYND8 (zinc finger MYND-type containing 8): involved in, IMP (has input CHD4) PMID:25593309
- HLTF (helicase like transcription factor): involved in, IDA PMID:40680746
- CHMP7 (charged multivesicular body protein 7): involved in, IMP (has input IST1; happens during mitotic anaphase B; has input CHMP7; happens during anaphase; has input CHMP2A) PMID:28242692
- PLK1 (polo like kinase 1): involved in, IDA PMID:21111234
- INTS6 (integrator complex subunit 6): involved in, IDA (has input PPP2CA) PMID:34004147
- TNRC18 (trinucleotide repeat containing 18): involved in, IDA PMID:37938770
- ESR1 (estrogen receptor 1): involved in, IMP (part of cellular response to estrogen stimulus; has input NCOR2; part of cellular response to estrogen stimulus; has input NCOR1) PMID:20388878
- MMS22L (MMS22 like, DNA repair protein): involved in, IDA (part of double-strand break repair via homologous recombination; part of replication fork processing) PMID:27797818
- LEF1 (lymphoid enhancer binding factor 1): involved in, IMP (has input HDAC1) PMID:20363964
- TONSL (tonsoku like, DNA repair protein): involved in, IDA (part of double-strand break repair via homologous recombination; part of replication fork processing) PMID:27338793
- MCM9 (minichromosome maintenance 9 homologous recombination repair factor): involved in, IMP (happens during double-strand break repair via homologous recombination; has input RAD51) PMID:23401855
- UHRF1 (ubiquitin like with PHD and ring finger domains 1): involved in, IDA (part of chromosomal DNA methylation maintenance following DNA replication) PMID:27595565
- RAD21 (RAD21 cohesin complex component): involved in, IMP PMID:21111234

Further genes annotated to more specific terms (7):
CBX5, CENPA, H2AC4, H2BC11, H4C1, PPHLN1, TASOR
